# hyp7

Organism: Caenorhabditis elegans
Source: WormBase anatomy annotations

Postembryonic large hypodermal syncytium, male

Genes expressed here (1):
- eff-1 (Protein kinase domain-containing protein): WBPaper00049194

Identifier: WBbt:0004223
Parent terms: is a hyp7 precursor cell
